# MEIS1 (Meis homeobox 1)

Organism: Homo sapiens
Source: ChEA3 tissue library, fibroblast
Content: genes co-expressed with the factor in samples of this tissue

Co-expressed genes (300):
ARID5B, RAP2B, CHP1, CSNK1A1, RP11-153M7.3, C6orf62, CAPZA1, DPYSL2, AP002962.1, TOR1AIP2, PPP1CB, FNIP1, TAPBP, TRA2A, PIP4K2A, DNAJC3, CTTN, EYS, LINC02898, TLK1, RP11-307A17.2, SFTPB, NXNL2, CFAP69, PDE6A,
BICC1, MAPK1IP1L, SEC22B, TCF23, RWDD2B, PDXDC2P, COL28A1, PTPN7, IAH1, N4BP2L2, SKP1, RP11-111F16.2, LSM12, MIDEAS, NDUFV2P1, SPATA6L, WHAMMP3, GGT6, CFAP97D1, LYL1, PTEN, GYG2P1, SERPINA10, AXL, RP11-64K7.1,
LCLAT1, RP5-1000K24.2, C4BPB, TBL1XR1, IFITM2, DCUN1D4, TSPYL1, ZNF442, NLRP12, HTRA4, MDS2, RP11-288E14.2, ANKLE1, TECRL, MTPAP, MARCKS, SAR1A, RPS16P9, SRSF6, RDH16, IKZF3, PSME2P2, CNKSR3, CEACAM22P, THUMPD1,
GLIPR1L2, MIER1, HTN1, PAFAH1B2, CTB-134H23.3, ATP10B, LDHAL6CP, CFAP107, PCDHA4, DNAAF1, RP11-74M13.4, STRN3, CTD-2547L16.3, TRAPPC3L, AKR1B15, TFPI, ORC4, CCDC122, CACUL1, AC156455.2, TMBIM4, RP11-646I6.3, CFAP221, MYLK3, KLRD1,
XKR9, CLEC4C, STRC, CYP2B7P, SLC39A11, IYD, C2orf68, TEX35, ARHGAP15, SMAD2, SLC51A, PAN3, PCDHGA8, PRRG4, SSBP2, POGLUT1, ZNF471, PPP3CA, C1orf56, EYA3, RSPH10B, ACSM2A, PINLYP, RP11-362F19.2, SLC14A2,
CNOT2, ZNF557, MZB1, RAP2C, RBMS3, EEF1GP1, TMEM35B, ZC3H11D, FAM228B, VMP1, SLFN12L, RP11-85G20.2, CLEC7A, DNAJC22, NYAP2, TNFRSF9, ATP6V0D2, CYP46A1, TPH2, SRGAP1, AC008072.1, FMO5, RSPH10B2, TOB1, ARF6,
FAM227A, SPCS1, TCAF2, C2orf81, RP11-484L7.2, RP11-9D8.1, CRYBB2P1, LILRB5, NUDT19, LY9, RP11-33B1.1, ZNF665, NCMAP, DUSP11, SIGLEC8, EIF4E, SNX5P1, ZKSCAN3, TMEM41B, GADL1, INSL6, TMEM33, SLC13A5, FCAR, RP11-536C10.3,
NR1I3, PRSS40A, FAM171B, EFHC1, RP11-644F5.10, TMEM263, FAM114A1, RASSF6, SEC14L4, HERC2P8, FUT6, HERC2P5, NIBAN3, RPL3P6, ZNF793, ATP1A4, PRR19, NAIP, ACOT11, LILRA2, IQCF3, AGXT, ZNF169, B9D1, C4orf36,
SMIM11B, FAM47E, ZDHHC8BP, CCDC30, OTUD6A, FAM221A, SLC22A11, PSPN, HAMP, ACER1, IFT20, FRG1HP, BLOC1S3, EIF4EP2, OR4A14P, GLTP, URGCP-MRPS24, CCDC158, ZNG1F, GNRHR2, GALR1, ARL11, RP11-9J18.1, RP11-809N15.3, TERB1,
AC110926.4, RPS6P20, SPCS2P4, PRXL2C, DMBT1L1, SDHD, CH17-472G23.2, AEBP2, GABRG3, TBC1D27P, DCUN1D1, DRC8, SLC36A2, EMC4, C1orf167, YWHAQP5, RNF223, NOS1, NOS2P3, ANKRD36BP2, BAZ2B, WBP2NL, TMPRSS11BNL, GMFG, TRPV3,
TMC2, TBX5, TTC39C, VWA5B1, CAMK2D, PGM5P2, GSG1, LRRC57, OPHN1, PLEKHD1, SLC47A2, MDM4, ASPA, PTCHD1, GP2, RP11-234B24.6, MKRN9P, METTL21EP, SLC26A8, CCL22, ZNG1A, CIROZ, AC018738.2, DCDC1, TXLNA,
STAT2, RP11-606M12.1, TMPRSS13, TRAPPC2, SUGT1P3, RO60, CRX, PPP2R5C, PARP15, BTBD19, PHACTR2, BORCS8, ETV6, SPN, FCRL2, NAA20, RP11-113D6.10, ESR2, CNP, TCERG1L, RP11-583F2.1, HYAL4, MYO1F, KCNB1, HSP90AA6P
